Cell type: Cancer stem cells, Kidney
Species: Homo sapiens
Database: ScType database
Tissue: Kidney

Expressed markers (1):
- EPCAM (epithelial cell adhesion molecule)
